Regulator: MAPK1 (mitogen-activated protein kinase 1)
Species: Homo sapiens
Database: RegNetwork

Targets (3):
- CCND1 (cyclin D1)
- CDK4 (cyclin dependent kinase 4)
- CXCL8 (C-X-C motif chemokine ligand 8)
